IST1
Homo sapiens, miEAA, miRTarBase mature

microRNAs (23):
hsa-miR-3659, hsa-miR-6077, hsa-miR-6130, hsa-miR-8077, hsa-miR-1278, hsa-miR-218-5p, hsa-miR-6127, hsa-miR-192-3p, hsa-miR-6873-5p, hsa-miR-4663, hsa-miR-4712-3p, hsa-miR-873-5p, hsa-miR-6081, hsa-miR-1183, hsa-miR-6133, hsa-miR-1236-5p, hsa-miR-6165, hsa-miR-7160-5p, hsa-miR-1-3p, hsa-miR-6129, hsa-miR-122-5p, hsa-miR-4765, hsa-miR-4510
